# Thyroid Cancer, Nonmedullary, 4

Organism: Homo sapiens
Source: Rat Genome Database disease ontology annotations
Evidence codes: IAGP association of genotype and phenotype

Genes annotated directly (1):
- FOXE1 (forkhead box E1): IAGP from OMIM; IAGP from ClinVar PMID:25381600; IAGP from ClinVar PMID:25741868

Identifier: DOID:9003422
Synonyms: NMTC4
Parent terms: is a papillary thyroid carcinoma
